# regulation of postsynapse assembly

Organism: Homo sapiens
Source: SynGO expert annotations, shown on human orthologs

Genes annotated directly (62):
- AFDN (afadin, adherens junction formation factor): (Cultured neurons, Over-expression, Genetic transformation, Confocal) PMID 29969655
- ARHGAP12 (Rho GTPase activating protein 12): (Cultured neurons, Over-expression, Two-photon microscopy) PMID 26854232
- ARHGAP33 (Rho GTPase activating protein 33): (Cultured neurons, Over-expression, Confocal) PMID 24003235
- ARHGEF15 (Rho guanine nucleotide exchange factor 15): (Intact tissue, Genetic transformation, RNAi / shRNA, Two-photon microscopy) PMID 28185854
- ASIC1 (acid sensing ion channel subunit 1): (Intact tissue, Cultured neurons, Over-expression, Genetic transformation, Confocal) PMID 17060608
- ASIC2 (acid sensing ion channel subunit 2): (Cultured neurons, Intact tissue, Genetic transformation, Western blot, Biochemical fractionation, Confocal) PMID 19571134
- CARMIL3 (capping protein regulator and myosin 1 linker 3): (Cultured neurons, Genetic transformation, Confocal, Whole-cell patch clamp) PMID 30674877
- CC2D1A (coiled-coil and C2 domain containing 1A): (Intact tissue, Genetic transformation, Confocal) PMID 26826102
- CPEB3 (cytoplasmic polyadenylation element binding protein 3): (Cultured neurons, Over-expression, Confocal) PMID 22153079
- CRMP1 (collapsin response mediator protein 1): (Cultured neurons, Intact tissue, Antibody, Confocal, Biochemical fractionation, Western blot) PMID 18003833
- CYFIP2 (cytoplasmic FMR1 interacting protein 2): (Cultured neurons, Over-expression, Confocal) PMID 28692454
- DCLK1 (doublecortin like kinase 1): (Cultured neurons, Over-expression, RNAi / shRNA, Confocal) PMID 23385585
- DCX (doublecortin): (Intact tissue, Genetic transformation, Confocal, Whole-cell patch clamp) PMID 29788228
- DOCK1 (dedicator of cytokinesis 1): (Cultured neurons, Over-expression, Antibody, RNAi / shRNA, Confocal) PMID 21900250
- DOCK10 (dedicator of cytokinesis 10): (Cultured neurons, Over-expression, RNAi / shRNA, Confocal) PMID 25851601
- DOCK4 (dedicator of cytokinesis 4): (Cultured neurons, RNAi / shRNA, Antibody, Over-expression, Confocal) PMID 23536706
- DPYSL2 (dihydropyrimidinase like 2): (Cultured neurons, RNAi / shRNA, Over-expression, Confocal, Electrophysiology) PMID 29425794
- ELMO1 (engulfment and cell motility 1): (Cultured neurons, Over-expression, Antibody, RNAi / shRNA, Confocal) PMID 21900250
- FAM107A (family with sequence similarity 107 member A): (Cultured neurons, Over-expression, Confocal) PMID 21969592
- FLRT2 (fibronectin leucine rich transmembrane protein 2): (Intact tissue, RNAi / shRNA, Confocal) PMID 29983322
- GNA13 (G protein subunit alpha 13): (Cultured neurons, RNAi / shRNA, Antagonist / agonist, Western blot, Confocal) PMID 34665640
- HTR4 (5-hydroxytryptamine receptor 4): (Cultured neurons, Antagonist / agonist, Genetic transformation, FRET, Confocal) PMID 32060357
- IQGAP1 (IQ motif containing GTPase activating protein 1): (Cultured neurons, Over-expression, Confocal) PMID 23441206
- LRP4 (LDL receptor related protein 4): (Intact tissue, Genetic transformation, Whole-cell patch clamp, Confocal) PMID 25407677
- LZTS1 (leucine zipper tumor suppressor 1): (Cultured neurons, Genetic transformation, RNAi / shRNA, Over-expression, Confocal, Whole-cell patch clamp) PMID 26490870
- LZTS3 (leucine zipper tumor suppressor family member 3): (Cultured neurons, RNAi / shRNA, Over-expression, Confocal) PMID 27252646
- MAP1B (microtubule associated protein 1B): (Cultured neurons, Genetic transformation, Confocal) PMID 21984824
- MARK1 (microtubule affinity regulating kinase 1): (Intact tissue, Cultured neurons, Antibody, Over-expression, Western blot, Biochemical fractionation, Confocal) PMID 27829159
- NAE1 (NEDD8 activating enzyme E1 subunit 1): (Cultured neurons, Intact tissue, Genetic transformation, Confocal) PMID 25581363
- NCKIPSD (NCK interacting protein with SH3 domain): (Cultured neurons, Over-expression, Confocal) PMID 23342115
- NECTIN3 (nectin cell adhesion molecule 3): (Intact tissue, RNAi / shRNA, Confocal) PMID 28872640
- NEDD8 (NEDD8 ubiquitin like modifier): (Cultured neurons, RNAi / shRNA, Antagonist / agonist, Confocal) PMID 25581363
- NEURL1 (neuralized E3 ubiquitin protein ligase 1): (Cultured neurons, Intact tissue, Antibody, Confocal, Western blot, Biochemical fractionation) PMID 22153079
- NRXN2 (neurexin 2): (Intact tissue, Genetic transformation, Super resolution, Electrophysiology) PMID 36608123
- NUMB (NUMB endocytic adaptor protein): (Intact tissue, Cultured neurons, Cell-free system, Over-expression, Antibody, Confocal, IP + WB/MSMS) PMID 16394100
- NUMBL (NUMB like endocytic adaptor protein): (Intact tissue, Cultured neurons, Cell-free system, Over-expression, Antibody, Confocal, IP + WB/MSMS) PMID 16394100
- PALM (paralemmin): (Cultured neurons, RNAi / shRNA, Over-expression, Antibody, Confocal) PMID 18287537
- PCDH7 (protocadherin 7): (Cultured neurons, RNAi / shRNA, Confocal) PMID 32616769
- PDLIM5 (PDZ and LIM domain 5): (Cultured neurons, Over-expression, Confocal) PMID 19900557
- PPP1R9B (protein phosphatase 1 regulatory subunit 9B): (Intact tissue, Cultured neurons, Genetic transformation, Confocal, Whole-cell patch clamp) PMID 10922077
- PSD (pleckstrin and Sec7 domain containing): (Cultured neurons, RNAi / shRNA, Over-expression, Confocal) PMID 16672654
- PTPN1 (protein tyrosine phosphatase non-receptor type 1): (Cultured neurons, Genetic transformation, Confocal) PMID 22844492
- PUM2 (pumilio RNA binding family member 2): (Cultured neurons, RNAi / shRNA, Confocal, Whole-cell patch clamp) PMID 20133610
- RAC1 (Rac family small GTPase 1): (Cultured neurons, Over-expression, Confocal) PMID 31369617
- RAC3 (Rac family small GTPase 3): (Cultured neurons, Over-expression, Confocal) PMID 31369617
- RHOG (ras homolog family member G): (Cultured neurons, Over-expression, RNAi / shRNA, Confocal) PMID 21900250
- RTN4 (reticulon 4): (Intact tissue, Antagonist / agonist, Fluorescence recovery after photobleaching, Confocal) PMID 26748478
- RTN4R (reticulon 4 receptor): (Intact tissue, Antagonist / agonist, Fluorescence recovery after photobleaching, Confocal) PMID 26748478
- S1PR2 (sphingosine-1-phosphate receptor 2): (Intact tissue, Antagonist / agonist, Fluorescence recovery after photobleaching, Confocal) PMID 26748478
- SAMD4A (sterile alpha motif domain containing 4A): (Cultured neurons, Antibody, Confocal, Biochemical fractionation, Western blot) PMID 22201125
- SEMA4C (semaphorin 4C): (Cultured neurons, Over-expression, Confocal) PMID 31444474
- SENP1 (SUMO specific peptidase 1): (Cultured neurons, Over-expression, Confocal, Electrophysiology) PMID 29425794
- SIGMAR1 (sigma receptor chaperone 1): (Cultured neurons, RNAi / shRNA, Confocal) PMID 20018732
- SLC12A5 (solute carrier family 12 member 5): (Cultured neurons, Genetic transformation, Confocal) PMID 18093524
- SRGAP3 (SLIT-ROBO Rho GTPase activating protein 3): (Cultured neurons, Genetic transformation, Confocal) PMID 21325512
- SYNDIG1 (synapse differentiation inducing 1): (Cultured neurons, RNAi / shRNA, Over-expression, Antibody, Antagonist / agonist, Confocal, Whole-cell patch clamp) PMID 20152115
- TRIM47 (tripartite motif containing 47): (Cultured neurons, RNAi / shRNA, Confocal) PMID 36211980
- UBE2M (ubiquitin conjugating enzyme E2 M): (Cultured neurons, RNAi / shRNA, Antagonist / agonist, Confocal) PMID 25581363
- UBE3B (ubiquitin protein ligase E3B): (Cultured neurons, Genetic transformation, Antibody, Western blot, Biochemical fractionation, Confocal) PMID 32249816
- USP9X (ubiquitin specific peptidase 9 X-linked): (Intact tissue, Genetic transformation, Confocal, Western blot) PMID 31813652
- VPS35 (VPS35 retromer complex component): (Intact tissue, Cultured neurons, Genetic transformation, Over-expression, Antibody, Electron Microscopy, Confocal) PMID 26521016
- ZDHHC8 (zDHHC palmitoyltransferase 8): (Cultured neurons, Genetic transformation, Confocal) PMID 18836441

Identifier: GO:0150052
Parent terms: under regulation of synapse assembly
